Organism: Homo sapiens
Source: DisGeNET, all sources
Class: Disease or Syndrome

Score 0.3 or more (1):
CTLA4

Score below 0.1, mostly text-mined (7):
LRBA, AIRE, PIK3CA, PIK3CB, PIK3CD, PIK3CG, FOXP3

Disease: CTLA4 deficiency
UMLS: C4728035
